# trans-Golgi network (GO:0005802)

Organism: Caenorhabditis elegans
Source: WormEnrichr library GO Cellular Component 2018
Set type: genes annotated to a Gene Ontology cellular component

Genes (29):
trpp-6 arl-5 Y37D8A.25 tpst-1 rab-30 C56A3.8 cua-1 trpp-9 tat-5 R05D11.9 crp-1 rfgp-2 T03F1.12 chc-1 F54C8.7 ZC8.6 unc-108 pad-1 phaf-1 glo-1 Y51A2D.13 scm-1 Y57G11C.22 Y47G6A.18 E04F6.4
tat-1 agef-1 tat-6 rab-14
